Set: GOMF_POLY_U_RNA_BINDING
Species: Mus musculus
Database: MSigDB 2026.2.Mm, GO molecular function
Description: poly(U) RNA binding
Exact source: GO:0008266

Members (21):
Patl2, Msi1, Msi2, Ssb, Khdc1a, Dazap1, Rps7, Khdrbs2, Pabpc4, Pabpc1, Khdrbs1, Atxn1, Pnpt1, Patl1, Rbms3, Dis3l2, Cirbp, Fmr1, Mcrs1, Hnrnpc, Rbm11
